# GO0005768 endosome

Organism: Mus musculus
Source: miEAA, miRWalk GO mature

microRNAs (48):
- mmu-miR-758-3p
- mmu-miR-34b-5p
- mmu-miR-298-5p
- mmu-miR-212-3p
- mmu-miR-466h-5p
- mmu-miR-200a-3p
- mmu-miR-33-5p
- mmu-miR-16-5p
- mmu-miR-26a-5p
- mmu-miR-17-5p
- mmu-miR-132-3p
- mmu-miR-503-5p
- mmu-miR-297a-5p
- mmu-miR-181b-5p
- mmu-miR-30e-5p
- mmu-miR-205-5p
- mmu-miR-340-5p
- mmu-miR-328-3p
- mmu-miR-122-5p
- mmu-miR-301b-3p
- mmu-miR-7b-5p
- mmu-miR-15a-5p
- mmu-miR-9-5p
- mmu-miR-195a-5p
- mmu-let-7b-5p
- mmu-miR-429-3p
- mmu-miR-30a-5p
- mmu-miR-200c-3p
- mmu-miR-155-5p
- mmu-miR-181a-5p
- mmu-miR-425-5p
- mmu-miR-206-3p
- mmu-miR-150-5p
- mmu-miR-541-5p
- mmu-mir-132
- mmu-miR-200b-3p
- mmu-miR-190a-5p
- mmu-miR-1a-3p
- mmu-miR-19b-3p
- mmu-miR-124-3p
- mmu-miR-24-3p
- mmu-miR-149-5p
- mmu-miR-107-3p
- mmu-miR-324-3p
- mmu-miR-362-5p
- mmu-miR-136-5p
- mmu-miR-103-3p
- mmu-miR-223-3p
